Gene list: meiotic spindle (GO:0072687)
Species: Caenorhabditis elegans
Database: WormEnrichr library GO Cellular Component AutoRIF Predicted zscore
Set type: genes predicted for the term from their co-expression with genes already linked to it

Genes (200):
act-2 ani-1 apr-1 ari-1.4 athp-1 brf-1 C08F8.3 C27D9.1 C32D5.10 C49F5.6 C50B6.3 C50E3.5 C50F2.2 cbd-1 ccep-97 cdc-25.1 cdt-2 ced-3 ced-9 citk-2 cpb-3 cpg-1 crml-1 ctf-4 cye-1
cyk-4 D1044.6 daf-18 deps-1 dna-2 dnj-5 dnsn-1 drp-1 drsh-1 dscc-1 dsh-2 dut-1 ect-2 efl-1 egg-3 egg-6 emb-5 ergo-1 F23D12.2 F26G1.1 F31F6.1 F31F6.2 F33E11.3 F40F8.11 F41G3.6
F46B6.5 fsn-1 gla-3 gld-3 glp-1 gon-14 gon-4 gpd-1 gsox-1 gyg-2 H04D03.2 hat-1 hcp-1 hcp-4 hcp-6 him-1 him-17 hira-1 hpo-40 hrde-1 hsr-9 icp-1 ifet-1 ima-2 imb-2
isw-1 K09E3.7 K12D12.5 kin-4 klp-19 lag-1 lem-4 let-99 lex-1 lin-36 lin-54 lotr-1 mbtr-1 mcd-1 mcm-10 mcm-2 mcm-3 mcm-4 mcm-7 meg-1 meg-2 meg-3 meg-4 memi-1 memi-2
memi-3 mes-1 mes-4 mex-1 mex-5 mex-6 mip-1 mip-2 mre-11 mut-7 nasp-2 nefr-1 nemp-1 nmy-2 nos-1 npp-10 npp-14 npp-3 npp-7 npp-8 npp-9 ntl-2.2 oops-1 orc-1 orc-4
par-3 pgap-1 picc-1 pig-1 plk-1 pold-1 pole-1 ppm-1.D pqn-59 puf-11 puf-5 puf-6 puf-7 pup-2 R09A8.2 rad-51 rcor-1 rga-3 rif-1.1 rmh-1 rnp-8 rnr-1 rsa-2 samp-1 sas-1
scc-1 scc-3 sep-1 sin-3 smc-3 smc-4 smc-6 snpc-1.2 snpc-4 spd-2 spn-4 sqv-5 srgp-1 sumv-1 sun-1 sup-17 sur-2 T07C4.3 T19H12.2 T24D1.2 tbp-1 tcab-1 tim-1 tlk-1 top-2
trcs-2 ubq-1 ubr-5 ulp-2 unc-71 usip-1 W03C9.2 W04A8.6 W06B4.1 wago-1 wdr-5.3 wee-1.3 xpo-1 Y119C1A.1 Y24F12A.1 Y43E12A.3 Y48G1C.8 Y53F4B.9 Y77E11A.7 zen-4 zif-1 ztf-20 zwl-1 zyg-12 zyg-9
